Relations of Homo sapiens IGDCC3 in curated interaction databases, through Pathway Commons

IGDCC3 interacts with CLEC4A (BioGRID) [PMID 33961781]; FTL (HPRD) [PMID 11591653]; RNF123 (BioGRID) [PMID 29676528].